Organism: Candida parapsilosis CDC317
Source: Gene Ontology annotations
Aspect: biological process
Evidence codes: IEA electronic annotation

Genes annotated directly: acts upstream of or within, IEA (5):
- CPAR2_205730 (fructose-2,6-bisphosphatase)
- CPAR2_106310 (bifunctional fructose-2,6-bisphosphate 2-phosphatase/6-phosphofructo-2-kinase)
- PFK26 (Pfk26p)
- CPAR2_209330 (uncharacterized protein)
- CPAR2_209220 (6-phosphofructo-2-kinase)

GO term: fructose metabolic process
The chemical reactions and pathways involving fructose, the ketohexose arabino-2-hexulose. Fructose exists in a open chain form or as a ring compound. D-fructose is the sweetest of the sugars and is found free in a large number of fruits and honey.
Identifier: GO:0006000
Synonyms: fructose metabolism
Parent terms: is a hexose metabolic process
